Organism: Saccharomyces cerevisiae S288C
Source: Saccharomyces Genome Database phenotype annotations

Genes whose perturbation gives this phenotype (5):
- IRC22 (Irc22p): null, heterozygous diploid, systematic mutation set PMID:14718172
- POP3 (Pop3p): null, heterozygous diploid, systematic mutation set PMID:14718172
- PPT1 (protein serine/threonine phosphatase): null, heterozygous diploid, systematic mutation set PMID:14718172
- RNR4 (ribonucleotide-diphosphate reductase subunit RNR4): null, heterozygous diploid, systematic mutation set PMID:14718172
- YGR237C (uncharacterized protein): null, heterozygous diploid, systematic mutation set PMID:14718172

Phenotype: resistance to chemicals: decreased (troglitazone)
Parent terms: is a resistance to chemicals: decreased
